TG(20:2n6/22:5(7Z,10Z,13Z,16Z,19Z)/20:2n6)
Homo sapiens, Harmonizome dataset HMDB Metabolites of Enzymes

Link: http://www.hmdb.ca/metabolites/HMDB53615
Set type: metabolite
Association: protein-metabolite associations by manual literature curation
Measurement: association by literature curation

Genes (34):
APOA1 APOA4 APOA5 APOB APOC3 APOE CD36 CEL CES1 CETP CPT1A CPT1B CPT2 DGAT1 DGAT2 LIPA LIPC LIPE LIPF LIPG LPL MGLL MOGAT1 MOGAT2 MOGAT3
MTTP P4HB PLB1 PNLIP PNLIPRP1 PNLIPRP2 PNPLA3 PNPLA4 SLC27A1
